Gli2 (GLI-Kruppel family member GLI2)
Mus musculus, TFLink, small-scale evidence

Targets (15):
- Ascl1 (achaete-scute family bHLH transcription factor 1): inferred by curator [TRRUST]; PMID 25448440, 29087512, 21559470
- Bmp2 (bone morphogenetic protein 2): inferred by curator [TRRUST]; PMID 29087512, 16880529
- Fgf15 (fibroblast growth factor 15): inferred by curator [TRED, TRRUST]; PMID 17202159, 29087512, 18279667
- Fkbp8 (FK506 binding protein 8): inferred by curator [TRRUST]; PMID 18590716, 29087512
- Foxa2 (forkhead box A2): inferred by curator [TRED]; PMID 17202159
- Foxe1 (forkhead box E1): inferred by curator [TRRUST]; PMID 15367491, 29087512
- Gli1 (GLI-Kruppel family member GLI1): inferred by curator [TRRUST]; PMID 29087512, 9636069, 15604102, 16571352
- Hes1 (hes family bHLH transcription factor 1): inferred by curator [TRRUST]; PMID 29087512, 19124651
- Ifitm5 (interferon induced transmembrane protein 5): inferred by curator [TRRUST]; PMID 23530031, 29087512
- Myf5 (myogenic factor 5): inferred by curator [TRED, TRRUST]; PMID 17202159, 29087512, 21211521, 15604102
- Ndp (Norrie disease (pseudoglioma) (human)): inferred by curator [TRRUST]; PMID 23201751, 29087512
- Pax3 (paired box 3): inferred by curator [TRRUST]; PMID 29087512, 15039437
- Ptch1 (patched 1): chromatin immunoprecipitation assay, inferred by curator [GTRD, TRED, TRRUST]; PMID 17202159, 15087129, 29087512, 27924024
- Shh (sonic hedgehog signaling molecule): inferred by curator [TRRUST]; PMID 29087512, 21045211
- Sox8 (SRY (sex determining region Y)-box 8): inferred by curator [TRRUST]; PMID 29087512, 22281533
